Organism: Saccharomyces cerevisiae S288C
Source: Gene Ontology annotations
Aspect: cellular component
Evidence codes: IBA biological aspect of ancestor; IPI physical interaction

Genes annotated directly (2):
- NOC4 (ribosome biosynthesis protein NOC4): part of, IPI with NOP14 PMID:12446671; IPI PMID:29054886; IBA
- NOP14 (snoRNA-binding rRNA-processing protein NOP14): part of, IPI with NOC4 PMID:12446671; IPI PMID:29054886; IBA

GO term: Noc4p-Nop14p complex
A heterodimer associated with precursors of the eukaryotic small ribosomal subunit, including the 90S preribosome; involved in small subunit biogenesis.
Identifier: GO:0030692
Synonyms: Nop7 complex; Nop7 subcomplex
Parent terms: is a Noc complex; part of 90S preribosome; part of preribosome, small subunit precursor
